# Experimental Colitis

Organism: Mus musculus
Source: Rat Genome Database disease ontology annotations
Evidence codes: IDA direct assay; IEP expression pattern; IMP mutant phenotype; ISO sequence orthology

Colitis induced experimentally in laboratory animals by administration of various agents such as dextran sulfate sodium (DSS), 2,4,6-trinitrobenzene sulfonic acid (TNBS), or acetic acid. Experimental colitis can also be induced by a procedure like colon diversion or radiation treatment.

Genes annotated directly (72):
- Ptger4 (prostaglandin E receptor 4 (subtype EP4)): treatment, ISO PMID:12100473
- Jak2 (Janus kinase 2): treatment, ISO PMID:29572553
- Fgf10 (fibroblast growth factor 10): treatment, ISO PMID:10381813; ISO PMID:11952999; ISO PMID:19736360; 1 more
- Myd88 (myeloid differentiation primary response gene 88): exacerbates, IMP PMID:25362351
- Il10 (interleukin 10): IMP PMID:16982822 | treatment, IMP PMID:27815529; ISO PMID:25727887; ISO PMID:29572553
- Slc11a1 (solute carrier family 11 (proton-coupled divalent metal ion transporters), member 1): IMP PMID:19116231
- Hmgb1 (high mobility group box 1): treatment, ISO PMID:29572553
- Cd68 (CD68 antigen): treatment, IEP PMID:25004394
- Mpo (myeloperoxidase): treatment, ISO PMID:29572553
- Smad4 (SMAD family member 4): susceptibility, IMP PMID:23090737
- Rela (Rela proto-oncogene, NFKB subunit): treatment, ISO PMID:29572553
- Icam1 (intercellular adhesion molecule 1): treatment, ISO PMID:10092309; ISO PMID:29572553
- Irf9 (interferon regulatory factor 9): ameliorates, IMP PMID:25918247
- Il1rn (interleukin 1 receptor antagonist): treatment, ISO PMID:8978354
- Il6 (interleukin 6): ISO PMID:16630696 | treatment, IDA PMID:27096537; ISO PMID:16133010
- Mapk3 (mitogen-activated protein kinase 3): treatment, ISO PMID:29037916
- Acer3 (alkaline ceramidase 3): IEP PMID:26938296 | severity, IMP PMID:26938296
- Pdgfra (platelet derived growth factor receptor, alpha polypeptide): treatment, ISO PMID:24115822
- Ifngr1 (interferon gamma receptor 1): ameliorates, IMP PMID:25918247
- Rnasel (ribonuclease L (2', 5'-oligoisoadenylate synthetase-dependent)): severity, IMP PMID:23567782
- Kdr (kinase insert domain protein receptor): IEP PMID:19013462
- Mir21a (microRNA 21a): ameliorates, IMP PMID:23826144
- Fgf7 (fibroblast growth factor 7): treatment, ISO PMID:10219846
- Birc3 (baculoviral IAP repeat-containing 3): exacerbates, IMP PMID:26037070
- Il25 (interleukin 25): treatment, IDA PMID:19118508
- Il33 (interleukin 33): severity, IEP PMID:25112700 | treatment, IDA PMID:28423665
- Il2 (interleukin 2): ISO PMID:16630696
- Phex (phosphate regulating endopeptidase homolog, X-linked): IEP PMID:16890604
- Socs3 (suppressor of cytokine signaling 3): treatment, ISO PMID:29572553
- Foxp3 (forkhead box P3): IEP PMID:17229795; IEP PMID:27498708 | treatment, IEP PMID:26925602; ISO PMID:28733028
- Mif (macrophage migration inhibitory factor (glycosylation-inhibiting factor)): severity, IDA PMID:15807847
- Mmp9 (matrix metallopeptidase 9): treatment, ISO PMID:23323009
- Trpv1 (transient receptor potential cation channel, subfamily V, member 1): ISO PMID:28587873
- Pik3cg (phosphatidylinositol-4,5-bisphosphate 3-kinase catalytic subunit gamma): susceptibility, IMP PMID:20347874
- Kl (klotho): IEP PMID:20004202
- Kcnma1 (potassium large conductance calcium-activated channel, subfamily M, alpha member 1): ISO PMID:23986198
- Smad3 (SMAD family member 3): IEP PMID:30064196
- Ifng (interferon gamma): IEP PMID:27498708; ISO PMID:15030379
- Il1b (interleukin 1 beta): treatment, IEP PMID:31175857
- Itga2 (integrin alpha 2): treatment, IMP PMID:16534417
- Ezh2 (enhancer of zeste 2 polycomb repressive complex 2 subunit): treatment, IMP PMID:31160593
- Mmp2 (matrix metallopeptidase 2): treatment, ISO PMID:23323009
- Atm (ataxia telangiectasia mutated): exacerbates, IMP PMID:20179206
- Akt1 (Akt serine/threonine kinase 1): treatment, ISO PMID:29572553
- Mir146 (microRNA 146): IEP PMID:24092752
- Mapk1 (mitogen-activated protein kinase 1): treatment, ISO PMID:27028006
- Atp5f1a (ATP synthase F1 subunit alpha): treatment, ISO PMID:25689466
- Bcl2 (B cell leukemia/lymphoma 2): treatment, ISO PMID:29572553
- Itga4 (integrin alpha 4): ISO PMID:12183646
- Tnfrsf1a (tumor necrosis factor receptor superfamily, member 1a): treatment, ISO PMID:21296062
- Slc6a14 (solute carrier family 6 (neurotransmitter transporter), member 14): ISO PMID:17065219
- Nfe2l2 (nuclear factor, erythroid derived 2, like 2): treatment, ISO PMID:22350949
- Pdgfrb (platelet derived growth factor receptor, beta polypeptide): treatment, ISO PMID:24115822
- Nfkbia (nuclear factor of kappa light polypeptide gene enhancer in B cells inhibitor, alpha): treatment, ISO PMID:21642017
- Npy (neuropeptide Y): treatment, ISO PMID:20533056
- Mir155 (microRNA 155): IEP PMID:30927737; IMP PMID:21880981 | treatment, IEP PMID:28246471; IEP PMID:28461115; IEP PMID:28752563; 1 more
- Hsf1 (heat shock factor 1): ISO PMID:25608526
- Nod2 (nucleotide-binding oligomerization domain containing 2): ISO PMID:22997830
- Csf1r (colony stimulating factor 1 receptor): ameliorates, IMP PMID:23451116
- Cxcl15 (C-X-C motif chemokine ligand 15): treatment, ISO PMID:29655167
- Ager (advanced glycosylation end product-specific receptor): treatment, ISO PMID:29572553
- Ereg (epiregulin): IEP PMID:20498653
- Chrna7 (cholinergic receptor, nicotinic, alpha polypeptide 7): treatment, ISO PMID:29572553
- Tnf (tumor necrosis factor): treatment, ISO PMID:21296062; ISO PMID:29572553
- Csf3 (colony stimulating factor 3 (granulocyte)): treatment, ISO PMID:16689657
- Adam17 (a disintegrin and metallopeptidase domain 17): treatment, ISO PMID:11884025
- Msc (musculin): exacerbates, IMP PMID:33448336
- Fas (Fas cell surface death receptor): treatment, ISO PMID:22368862
- Hamp (hepcidin antimicrobial peptide): ISO PMID:24764672
- Il23a (interleukin 23, alpha subunit p19): severity, IEP PMID:24028683
- Ace (angiotensin I converting enzyme): treatment, IMP PMID:17342403; IMP PMID:24239644
- Vegfa (vascular endothelial growth factor A): IEP PMID:19013462

Shown not to apply (2):
- Msc : no association, IMP PMID:36848960
- Adrb3 (adrenergic receptor, beta 3): no association, ISO PMID:11803250

Identifier: DOID:9000099
Parent terms: is a colitis; is a Animal Disease Models
